Set: body ganglion(WBbt:0005332)
Species: Caenorhabditis elegans
Database: WormEnrichr library Anatomic Associations WormBase 2018
Set type: genes associated with an anatomical structure

Genes (203):
aakg-4 aakg-5 acr-2 acr-23 acy-1 ani-1 arl-13 asic-1 ast-1 atat-2 atg-18 bas-1 baz-2 bbs-1 bbs-2 bbs-8 bicd-1 C03A3.3 cam-1 casy-1 cat-1 cat-2 cct-2 cct-4 ceh-14
ceh-20 ceh-43 cgh-1 chdp-1 che-2 che-3 cho-1 clh-2 coq-8 cpb-3 daf-4 dat-1 dcr-1 ddx-17 deg-3 degt-1 dma-1 dop-1 dop-2 dop-3 drp-1 dsc-1 dyc-1 dyf-11 dyf-6
eat-4 egl-19 egl-21 egl-3 egl-36 egl-43 egl-44 egl-46 egl-6 elp-1 erm-1 exc-7 exl-1 exoc-8 F08G12.1 F49H12.4 flp-12 flp-20 flp-22 flp-4 flp-8 fmi-1 frm-4 frm-8 frpr-4
gab-1 gar-1 gly-12 gly-13 goa-1 gpa-16 hid-1 hlh-13 hlh-25 hpo-30 hsp-4 icd-1 ida-1 inx-12 inx-3 inx-7 kal-1 kpc-1 lad-2 larp-5 let-70 lgc-12 lgc-37 lgc-53 lgc-55
lin-14 lin-4 lis-1 madd-2 mapk-15 mau-2 max-2 mbl-1 mec-1 mec-10 mec-17 mec-19 mec-2 mec-3 mec-4 mec-6 mec-7 mec-9 mek-1 mig-10 mig-5 mir-124 mpz-1 mtd-1 mtm-6
mtm-9 mtr-4 nas-3 nck-1 nhr-111 nhx-5 nlg-1 nlp-11 nlp-69 npr-1 npr-2 nssp-76 oig-8 osm-12 osm-6 osm-9 paqr-1 pat-4 pat-6 pdfr-1 pges-2 pkc-1 pmk-2 pnc-1 ptc-3
ptr-10 rab-10 rbm-39 rhgf-2 rsbp-1 rskd-1 rsp-3 rsp-6 sax-3 sax-7 scc-1 sel-2 sem-4 ser-2 set-2 sir-2.1 srab-12 sulp-2 sup-26 tba-1 tba-8 tba-9 tbb-4 tiam-1 tkr-1
top-1 trpa-1 tsp-17 tub-1 twk-46 tyra-2 tyra-3 unc-1 unc-115 unc-119 unc-129 unc-16 unc-17 unc-2 unc-32 unc-36 unc-40 unc-47 unc-53 unc-62 unc-63 unc-69 unc-7 unc-73 unc-8
unc-9 ztf-6 zyg-8
